Set: protein-DNA complex assembly
Species: Homo sapiens
Database: Harmonizome dataset GO Biological Process Annotations 2025
Description: The aggregation, arrangement and bonding together of proteins and DNA molecules to form a protein-DNA complex. (Gene Ontology, GO_0065004)
Link: http://amigo.geneontology.org/amigo/term/GO:0065004
Set type: biological process
Association: gene-biological process associations from curated gene annotations
Measurement: association by literature curation

Genes (63):
- ANP32B (acidic nuclear phosphoprotein 32 family member B)
- ASF1A (anti-silencing function 1A histone chaperone)
- ASF1B (anti-silencing function 1B histone chaperone)
- ATAD2 (ATPase family AAA domain containing 2)
- ATAD2B (ATPase family AAA domain containing 2B)
- ATRX (ATRX chromatin remodeler)
- BAZ1A (bromodomain adjacent to zinc finger domain 1A)
- BRD2 (bromodomain containing 2)
- CABIN1 (calcineurin binding protein 1)
- CENPV (centromere protein V)
- CHAF1A (chromatin assembly factor 1 subunit A)
- CHAF1B (chromatin assembly factor 1 subunit B)
- CHRAC1 (chromatin accessibility complex subunit 1)
- DAXX (death domain associated protein)
- DNAJC9 (DnaJ heat shock protein family (Hsp40) member C9)
- GRWD1 (glutamate rich WD repeat containing 1)
- GTF2H5 (general transcription factor IIH subunit 5)
- H2AB1 (H2A.B variant histone 1)
- H2AB2 (H2A.B variant histone 2)
- H2AX (H2A.X variant histone)
- H2BC1 (H2B clustered histone 1)
- H2BC11 (H2B clustered histone 11)
- H2BC13 (H2B clustered histone 13)
- H2BC14 (H2B clustered histone 14)
- H2BC15 (H2B clustered histone 15)
- H2BC17 (H2B clustered histone 17)
- H2BC21 (H2B clustered histone 21)
- H2BC3 (H2B clustered histone 3)
- H2BC4 (H2B clustered histone 4)
- H2BC9 (H2B clustered histone 9)
- H3-3B (H3.3 histone B)
- H3-4 (H3.4 histone, cluster member)
- H3C13 (H3 clustered histone 13)
- H3C7 (H3 clustered histone 7)
- H4C15 (H4 clustered histone 15)
- H4C7 (H4 clustered histone 7)
- HAT1 (histone acetyltransferase 1)
- HID1 (HID1 domain containing)
- HIRA (histone cell cycle regulator)
- HMBOX1 (homeobox containing 1)
- HMGB2 (high mobility group box 2)
- KAT6B (lysine acetyltransferase 6B)
- MACROH2A1 (macroH2A.1 histone)
- NAA60 (N-alpha-acetyltransferase 60, NatF catalytic subunit)
- NAP1L1 (nucleosome assembly protein 1 like 1)
- NAP1L2 (nucleosome assembly protein 1 like 2)
- NAP1L3 (nucleosome assembly protein 1 like 3)
- NAP1L4 (nucleosome assembly protein 1 like 4)
- NASP (nuclear autoantigenic sperm protein)
- NPM1 (nucleophosmin 1)
- PADI4 (peptidyl arginine deiminase 4)
- POLE3 (DNA polymerase epsilon 3, accessory subunit)
- RAD51 (RAD51 recombinase)
- RBBP4 (RB binding protein 4, chromatin remodeling factor)
- RSF1 (remodeling and spacing factor 1)
- SART3 (spliceosome associated factor 3, U4/U6 recycling protein)
- SMARCA5 (SNF2 related chromatin remodeling ATPase 5)
- SOX9 (SRY-box transcription factor 9)
- SPTY2D1 (SPT2 chromatin protein domain containing 1)
- SSRP1 (structure specific recognition protein 1)
- SUPT16H (SPT16 homolog, facilitates chromatin remodeling subunit)
- TCF7L2 (transcription factor 7 like 2)
- UBN1 (ubinuclein 1)
